Organism: Homo sapiens
Source: TFLink, small- and large-scale evidence (part 2 of 2)

Targets, continued:
SCAPER, UQCRH, VDAC1, ATF1, RANGRF, CTTN, FSIP2, NDC1, GOLPH3L, C5orf47, IGLV1-36, BANF1, SDCBP, RIOK2, ADAM10, PARL, DENND2B, SUPT16H, C2CD3, LMO7, SGTB, SIKE1, GPX2, KCNJ15, CHRNB2,
CWF19L1, NRL, POLL, MAP3K20, FAM193B, SLC75A1, SSBP3, ZNF426, RPS3, FANCC, ZNF41, PISD, PTCD1, PSCA, ARID5B, ZBBX, MAPRE2, CDC25C, TICAM2, TRIM28, CDKN3, ZFYVE16, PRKAB1, RNGTT, RPS3A,
CERT1, DGKK, MNX1, UBR2, BRD3OS, UBL3, NPR1, GSDMD, EGLN3, EDC4, CARD8, FLNA, MRRF, REV1, ADM, RANBP3, VPS13D, CYP27A1, PEX5, RCC1, DMTF1, SLC22A9, WASHC5, PDE4C, ECI2,
ATXN1, CYREN, ZNF280B, WDR59, MCCC1, STAT5B, MMRN1, NDUFS4, CPN1, CCNJL, XRCC4, CREB1, RPS10, NPHS1, TNFRSF11B, TTC4, BABAM1, NFAT5, MIEN1, ECH1, LAP3, OSMR, POLD4, RFPL2, SPATA6L,
DCP1A, CNTLN, SP100, TOGARAM2, CBS, ZNF501, DUSP26, TMEM266, ELOVL7, ZNF789, ZNF790, CNPY1, SHC4, INTS7, RDH10, PRRC2C, MIX23, FGL1, ZHX3, UBR1, FMOD, RWDD2B, HEXIM1, AVPI1, ZNF461,
HNRNPUL1, PTMA, ITFG2, MITD1, DNAH11, ARF6, VPS51, ARHGAP17, EI24, APBB2, GNAT1, PPIP5K2, SVIL, GSE1, HADHA, PTPRN, UBE2Q1, HNRNPA1, SERF2, PLAUR, SLC30A3, ARF5, NUP210, TMEM129, PIPOX,
U2AF2, PRSS27, SAAL1, SNRNP200, ALDH1A2, SOD2, ARAF, ZNF684, FOSL2, TGS1, SLC17A2, APOC2, SNAP47, EML2, EEF1A1, UBA2, CCDC124, AXIN2, PIANP, HERC5, CNTRL, SLC5A10, WSCD2, API5, ACTN4,
CBLL1, MTDH, SNRPD3, DGKQ, TEFM, EFNA1, SMG7, SAXO1, ARHGAP23, LARS2, ELF2, MOB4, LONP2, CD72, PRKAG1, MRPL55, PCLAF, RGS3, ABCC1, SLC33A1, SELL, RSRP1, PHLDB2, SMCO4, TENT4A,
CFAP20, ZGRF1, CDHR1, ZBED3, SMIM26, KIFC3, PCCB, MASP2, TCEANC2, AAMDC, RPF1, KIF1C, RPL27, UBXN7, OSBPL7, CHIT1, APPL1, MED31, KIF21A, VASP, FAM135A, AURKA, ATP6V1G1, LUC7L3, HOXD1,
SERPINA7, NR2F2, PRPSAP1, PRPF40B, ERC1, FAM168A, YPEL2, HERPUD1, TSC22D4, ACY1, FDXACB1, FRAS1, CCAR2, KCNQ2, TTC19, PAAT, RPL23A, MPI, CLTC, RMDN2, DNAH3, MRPS2, SGTA, GAN, CKLF-CMTM1,
STX10, TSTD3P, NDUFA9, ITGAL, TCAF1, NSMCE1, SEL1L3, GTF2H5, G6PC3, MRFAP1, SF3B1, GNG5, PAK4, SPATS2, COL26A1, DOT1L, ALDH1B1, OTUD6B, ACTL6B, PDE11A, CA5A, EPN3, MAN1C1, H2BC14, DDAH2,
TENT2, FEZ2, LRRC75B, PRDX1, TFF3, RND2, FOXA3, VIRMA, RERE, TAFA2, ANKRD39, RPTOR, CDCA2, GLYCTK, DYDC2, LYZ, RPL17-C18orf32, IL17RC, GANAB, ANO6, LACTB2, MBIP, NDUFA7, MTERF4, SPSB3,
CSK, SLC26A10P, SNCB, ZC3HC1, SNRNP40, DLL4, NUMA1, DST, SYNGAP1, OCRL, SLFN12, S100A11, LMF1, CLDN16, PTPRJ, TYRO3, DHX8, RPLP1, CCNB1, WWP2, FBXO45, THOC3, IARS1, CCDC40, UBE2G2,
KHNYN, SH3PXD2A, LPCAT3, CFI, P2RY6, BRD2, ADIPOR2, ACY3, MFSD1, ABHD12, POLQ, FBF1, TRAPPC3, MYC, DPCD, EIF2B4, SYNE1, ERBB2, GPER1, IFITM2, GCFC2, DICER1, PTCH1, NOXA1, ZNG1F,
UPP2, PBK, SEC22B, UBC, LRRC8A, ANKS1A, PLIN2, H2BC17, TGM2, RESP18, SAMD4B, ZNF827, HNRNPUL2-BSCL2, TRNP1, DBT, IGFALS, ZNF397, TYSND1, SPAG9, PPARGC1A, TMEM198, TMC8, CCNA2, RAB27A, NPTX2,
GNG8, MARK2, ZNF121, ALDOC, H2AC6, EPHA10, PNPLA1, ZC3H10, ZNF185, SH3GL1, CCL19, NDUFAF6, TSEN54, NUDC, WDR6, TEX44, GYS1, TMEM242, RSBN1L, ODC1, FAM237A, H1-10, RHOB, SPG7, PGM2,
ONECUT2, MTRFR, DDN, HIP1, ZNF550, ESYT1, ZNF570, POLR1B, TMEM38A, VPS53, PIK3R1, TMEM68, ASGR2, PTP4A2, CCDC186, PCID2, COX4I1, IFT122, SLC12A5, FCHSD2, ZNF554, PRCC, LOXL4, DIS3L, RRP15,
SQSTM1, FAM20B, LPIN1, HECTD1, PEAK1, GABPA, ACTR3C, RCAN1, KRT15, HPS4, MSI2, TTLL13, CDKN2AIP, CTNNA1, CENPN, ESCO2, ACACB, WRAP53, NLGN3, UBQLN1, ITIH1, COX16, C3orf52, KCTD20, USHBP1,
RPL11, NEK2, NUP153, RPL7, SLC35B1, DNAJB1, SKA2, DBF4, SRSF9, DET1, SLC35H1, APLP2, SOCS7, ATP8B2, ERMARD, POLE3, ACAA1, NOMO3, XRN2, POLI, YPEL5, SPEN, IL7, MGAT4A, DIMT1,
SLC43A1, UQCC6, KBTBD6, ZNF420, R3HDM1, XRN1, FNTB, PRPF6, LPCAT4, EFL1, MET, CASP3, L3MBTL1, SH3YL1, AP3B1, HSP90AB1, APOA1, IPCEF1, ABCA3, RPRD1B, SLC39A4, HEXIM2, RGS14, ORMDL2, RAD52,
PUM3, CLHC1, MSRB2, UIMC1, CEP76, NFKBIZ, AMBP, PDLIM1, SEC62, POTEF, KIAA1671, COASY, OAZ1, HNF4A, AP2B1, HAVCR1, GALNT5, CRTAP, PRIMPOL, RTTN, IMPA2, NRXN3, WDR4, STMN3, RETSAT,
RXYLT1, RPL13A, TESK1, MFAP3, ZNF431, MRPL28, REV3L, DRC2, ITIH3, TTC3, GFOD1, CRHR2, HNRNPLL, ROPN1L, SALL1, TUBGCP6, ZNF286B, PHLPP1, DAAM1, FAU, EPOR, MISFA, CCL20, SEM1, POM121,
TENT5A, NSMF, AHSG, TNRC6C, MAML2, SLC39A5, SSUH2, TBCK, TM2D1, NPLOC4, SRSF3, TTC28, ZNF580, LRIG1, YARS1, FAM3B, CPSF6, RBM34, SRA1, DGKA, NKIRAS2, EBAG9, FAAP100, RHBG, TLL2,
RPL4, IFRD1, TM4SF5, HMG20A, PCDHB2, SENP1, SLC27A4, NME6, SDC1, RANBP1, RUNX1, MTF2, DCLRE1B, NPHP3, EIF3K, INO80B, NCOR2, C19orf73, KRT18, NUP98, SLC5A5, SLC23A1, STX17, PRKRIP1, APBA3,
CNOT7, HSPA1L, TEX15, TIPIN, DNAI1, GIGYF2, TRIAP1, WDR93, PSMD5, ESPN, INTS5, VPS8, RRP8, SFXN5, USP10, KIF1A, RPS6KA1, FREM1, C1RL, RPL31, VPS25, GABPB1, ARID1A, ACSM1, SSTR5,
HPR, POLR1H, CDIP1, SSR2, SAFB2, NPEPPS, GFY, HIPK3, NUCKS1, ZBTB38, ZEB2, TMEM252, TPM1, ACBD5, NMT1, MFAP3L, AHSA2P, CFAP74, ERCC6L2, SLC39A3, CSTPP1, CISD1, R3HDM2, MED14, LSM11,
RB1, PSMG4, SBDS, MAG, G6PC1, SLC12A1, ZNF394, WDR31, ZMIZ1, ANKHD1, TSSC4, ZWILCH, TMEM250, PIGB, DDX18, PEX11A, FTH1, ATP6AP1L, SUN3, ADNP, ZNF649, TMEM202, RBP4, CYC1, ZFP14,
INKA1, CDK19, GLRX2, PPFIA3, PLEKHM1, PHB1, EXOC2, FLRT3, SYT17, GET1, ETFB, ARRB2, IQGAP2, NEK7, LRRC49, THYN1, MFSD11, MRPS10, C11orf52, NAA16, GLTPD2, FAM81A, JAML, CNPPD1, RPS20,
TXLNA, TRDMT1, IRS1, DNALI1, BCAS2, UNC13A, SLC35A3, RAF1, ACADM, VPS4B, C9orf43, SUGCT, CSRNP2, TMED7, MGAT1, SLC16A5, GNG4, CFAP100, RAPGEF5, KLF3, DDOST, MOK, TRIM4, SLC25A30, SP6,
IRF2BP2, SCAND1, TGFA, C1orf122, SLC51A, TMEM79, EYS, POLR3B, PSMD6, ZBTB14, SSB, RRN3, RPL12, ZNF787, SNRPG, DNMT3B, BAALC, CBFA2T2, RAD9B, CEPT1, TBC1D2B, GPS2, ARK2N, DNAJC16, CTNNBIP1,
SULT1E1, ACTR3, ADCY9, UQCRC1, IPO4, TRMT61A, UBE2D3, KRIT1, ZNFX1, LRSAM1, YEATS4, HSPB2, SLC39A11, AJUBA, GPR108, ASPSCR1, VPS18, FKBP2, SHBG, PDE4D, ACAD10, PPA2, HSPA1A, PPDPF, BKGD,
VNN3P, SLC38A2, COG1, MLF2, NECTIN1, AKAP10, MARCKS, NUDT4B, DTD1, NOL3, ST7L, EME1, SNX14, ZCCHC8, TVP23B, CYB5R2, CLDN24, DDX10, OVGP1, LZTS3, KLHDC8B, ANKRD12, FUS, JMJD1C, PLCD1,
SYDE1, SPAG16, SDHB, RBM4B, PALMD, UROS, AZI2, SYNGR4, HERC1, ZC3H7A, AP1M1, NKAIN1, DYRK1A, TRMT10A, GUSB, DGCR8, RAE1, ACVR1B, HIGD2A, TBCC, ARL4A, MED4, RNF216, DCAF1, AKR1A1,
DENND4A, BCL7C, GDF5, NUMB, BBC3, TMCO2, AK4, TOGARAM1, HEY1, NSFL1C, LRRFIP2, ALB, ARHGEF7, CYB561A3, AGR2, OXLD1, ZSCAN16, NUP50, UMPS, SLC5A3, TTI2, RAP2A, TMEM143, RANBP6, TTC9C,
RABEPK, SETX, MLLT6, CDK18, CYP26B1, TNS1, YIPF6, EFEMP2, PHF13, PFKFB4, CTDSP1, MAGI3, ACSL5, CEP350, ADAMTSL5, TNFRSF19, TRIM47, RBM48, LOC102724560, SUB1, RPS10-NUDT3, ABR, TEAD1, XTBD1, ANXA9,
ANAPC4, GGT5, TACC3, RSF1, ZFAND5, CFAP36, CES2, FAM13A, TLCD2, SYTL1, CPSF4L, SNAP23, HIPK1, ZNF26, PPWD1, RABGGTA, GATA4, MDP1, RFXANK, FAM186A, AP3S2, NAV1, LDAH, PDCD7, LZTS2,
SLC25A12, POLR3A, YIPF2, KIAA0753, TMEM130, EMC8, ZC3H12A, CCDC69, XYLB, FBXL18, SLC22A10, ZNF609, LRRC37B, ATF7IP2, AP1S1, PROZ, PARP16, CUEDC1, SH2D5, CCDC192, MOSPD2, MAB21L3, ZNF416, MBNL1, TUBA1C,
HOXB5, MAZ, USP8, TJAP1, GCNT3, ANAPC15, EIF2S1, MKRN2, KCNB2, SUSD1, GRIN3A, RUNDC3A, GFI1, PMS1, LRRC28, RFESD, NCEH1, FAM174B, CBX3, SFRP4, NSMCE4A, DNER, TTC21B, CAMSAP2, DOK4,
CSNK2B, PIK3AP1, YRDC, SEC24C, NEURL3, ABCB9, MATCAP2, TSLIG3B, ALKBH2, TMED6, INCA1, TTC39C, UNC13C, DPYSL3, PIGC, TBKBP1, AKR1C1, ALCAM, GRM2, NCOA3, TNFRSF12A, DRC9, ABCC6, RCC1L, TIPE3,
TTC7B, PRKN, PCSK1, ZMPSTE24, DPP3, TTC39A, STAG1, ADISSP, FAM76B, STT3B, IRF2BP1, ATP7B, UBA6, ACSF2, CSNK1G1, DSP, UBE3A, COPS5, BRI3, CST5, IQGAP3, NQO2, TOMM7, COQ8B, BOD1L1,
STIL, TACSTD2, TMEM87B, SMARCC2, MTTP, ICAM1, PLCB1, ASB1, ZNF781, UBXN2A, RBM12, NR2C2, MAP3K8, VIL1, KMT2C, CCNJ, CISH, GIPC2, ERCC5, ZFR, USP14, SLC2A13, UNC80, CIZ1, TMEM33,
CCT8, NOTUM, NXN, GALE, PLCXD2, TSHR, ENC1, UBAP2, UTP18, TMEM256, EHF, F8, C8orf33, CASKIN2, CFAP97D1, HADHB, LEMD3, SLC38A3, GRIP1, TMBIM6, TIMM44, MARCHF8, GRB7, IGHMBP2, SEH1L,
GINS3, TOM1L2, PDHX, TMEM14A, PDP2, COMMD4, KCTD9, COPS4, NDUFA6, CETN3, GCNT2, TAF11, ARID2, FAM117B, NOCT, SNIP1, PDSS2, CPEB3, MRPL35, TPRN, SCAND3, NOP56, VRK2, AKNA, JARID2,
KALRN, SNRNP27, SURF6, SMTN, SLC11A2, AP1AR, LY6G5C, MRPS7, DYNC1LI1, CARM1, TACC1, GPCPD1, RETREG2, WAC, POLR3D, KCNK12, C14orf119, STAG2, TNS3, EXOSC8, PTPN1, CDCA5, SUMO1, ARHGAP19, FBXL3,
CTDSP2, FMNL3, GOSR1, TNFRSF11A, STK10, TAF3, CHMP1B, HNRNPA2B1, GPC6, ZNF280D, TMEM170A, RAD21, TPR, PDCD11, HIVEP1, BARD1, PRKCZ, NFIX, USP11, PKP3, RNF185, JSRP1, PPP1R1C, ZFYVE27, SF3B6,
APPBP2, SLC66A2, MTNAP1, MAN2C1, DLG4, PLXDC2, ADH4, SRARP, ATXN7L3, PRKCE, MORC3, BRPF3, FZD6, RBBP4, ZNF709, CPQ, SLC22A11, ANKRD13D, C4orf36, TMPRSS6, RNF19A, ADRM1, SPIRE2, ACBD6, FAM228B,
KDM3A, TECPR1, KRI1, C2orf42, GPATCH3, SNX18, SCNN1A, MBTD1, PSMC2, ZNF165, SNAPC3, GNPNAT1, GPX4, DUSP3, WNK1, SGSM2, MPRIP, PCK1, FKBP4, HNRNPAB, LMAN2, RBFOX2, NR0B2, ATP1B1, BNIP3,
ANKRD55, NAV2, GNPAT, FAAH2, TENM3, NHERF1, SLC3A2, SLC25A53, SLC46A1, GLDC, LRP10, ATG16L2, MRPL1, MAPKAPK5, EXOC3L4, SART1, MARCHF5, CTDSPL, COX8A, CMPK2, PFKM, DDX19A, SH3BGRL, SRSF11, CHLSN,
DYNLL1, FLNB, INTS10, HSD17B2, CEP57, ZNF629, RPGR, COL16A1, ATP8B3, KIF12, HMGA1, STEAP2, FRA10AC1, BDH1, LDHA, IDH2, AAR2, ST3GAL1, PSTK, NLRC5, NECAP1, TXNRD2, LAPTM4B, CLDN1, PADI2,
VEGFA, PLA2G15, PFKFB3, RPL32, SFN, BCAR1, KLC4, TUBG1, MIDN, DRC4, LARGE1, TOMM6, GOT1, PARN, F2RL1, RNPS1, DLC1, C20orf203, ERLIN1, SMARCAL1, RBM4, ATL2, MAPK4, LMBRD2, USP2,
MRAS, IFTAP, GOT2, DUSP6, TEP1, ACSL3, CALM1, NEDD4L, KYNU, ATOH8, ZNF556, MAT2A, UBB, PDLIM5, H1-4, CCRL2, AGGF1, MGST2, IRF2, FAM53C, STK26, AIG1, COMMD7, SAP30, STYK1,
MRPL54, ACIN1, CERCAM, OXR1, DAB2, RASSF4, TOP3B, GPR6, TMEM134, TSLIG1, MASTL, SGK1, SACK1D, SF1, ATG4B, ZCCHC17, RNASET2, SETDB1, NUSAP1, TSHZ1, RAB11FIP3, EIF1AY, STRIP1, EDEM1, SIK2,
KLHL22, XPO6, EXOSC3, RLF, PIERCE1, RBMS1, CYP4A11, SMO, CALM3, TRBV13, RPL22, RTN4RL2, RMI2, F2, ATP5PF, RPL27A, RFC1, SUGT1, PDZD11, PSPH, RANBP2, GLRA1, TMEM186, MARK4, METAP2,
CLTA, PRODH2, U2AF1L4, EXOSC6, RCOR2, GAPDH, SYMPK, RTKN, HIBCH, ORMDL1, LARP7, BARHL1, VPS16, ZC3H7B, TBX15, LGR5, PATZ1, TYW1B, TRIM50, LBHD1, TATDN3, FOSB, GARNL3, TACO1, SLU7,
RHBDD2, RMDN1, ENO1, CRABP2, SEC61A2, LUC7L, STOML2, BEGAIN, PDSS1, CTSB, FYN, NCOA5, ATR, CREB3, FASTK, SEPTIN1, KCNIP2, LDLR, ARHGAP18, UBN2, PSMD9, TNFRSF10D, GTF2A1, RBM47, NLN,
SERPINB6, IMMP1L, NAA50, PEX5L, AQP3, FAM107B, KPNB1, RNF144B, PRKACA, SLC25A51, C17orf100, ZNF69, C5orf22, ACOX2, PGBD5, NRXN2, H2AC4, NDUFAF3, PLA2G2E, SMUG1, PDK4, AKAP11, CLDN14, GRB2, PTPRK,
ALPK2, PIP4K2C, PAM16, SLC25A40, KLHL28, CNBD2, SINHCAF, RIPK1, PDIA5, DNAAF3, TMEM167B, HRK, MYORG, BIRC7, QTRT1, SEMA4C, BLVRA, NPPB, DYNLT2, UFC1, ANKEF1, HOXA4, ZZZ3, PIGBOS1, ELOVL3,
EEF1E1, AP2A2, FBXL8, UBE2Z, MMUT, DAPK2, ACBD4, PCBP2, RCHY1, PRH1, EPC1, CELF1, MOV10, ZNF569, UBE2G1, CTTNBP2, GYG2, BCL2L1, SEMA6A, ARHGAP11B, MCM3AP, ACOT6, GABRB1, YME1L1, APOO,
ABCG2, AP5M1, PAPOLG, SLC25A35, LAMB1, EHHADH, SAA4, GXYLT2, SREK1, CCND3, MAP2K1, BBS1, SLC24A1, MPC2, ZHX1-C8orf76, MCF2L, DDX51, EVI5, TECR, MLLT1, PPP1R16B, BCL6, APLN, E2F6, GLIPR1,
FMNL1, ANKDD1B, HNRNPH1, RPL21, NUP62, OSBP2, FABP1, BMPR1A, TMEM184B, SCGB1C2, GPATCH4, KRTAP3-1, AMER3, MARCHF9, RNASE11, ZSWIM7, USP42, HEATR5B, LPXN, CSGALNACT1, SLC2A4RG, MIF4GD, ABCB6, NOP9, MSH5,
PLPP6, TREX1, AP1B1, EFCAB11, MTIF2, AFAP1L1, NHLRC3, NDC80, HLTF, ARIH1, GCH1, NCOR1, ATP6V1G2-DDX39B, TOMM40L, TMEM39A, ZNF33A, RGS5, PPP2R5B, RALGAPA1, ABCA5, MED8, COMT, SLC44A4, ANKS6, IPO11,
PPP4R3B, MRPL21, DNAJB4, PTOV1, ABHD16A, NUBPL, AKT1, MRPS31, GLUD1, S100P, WDR70, MRPL2, EEIG2, FSD1, U2SURP, ZDHHC18, PALM3, CTPS1, SH3RF1, TCF12, CORO7, ETFBKMT, ALKBH5, ZNF398, PFKFB2,
CENPQ, PDE3B, NCOA4, ZNF331, MMACHC, GCKR, MTERF3, TSPAN8, PCF11, IDH1, HERC4, SLC9A7, TOMM22, HOXC5, NFE2L1, BRWD1, MVB12B, ASH2L, TEAD3, PDK1, DTWD2, POLE4, OVCA2, RNASEH1, MIA2,
ASGR1, CDHR2, CDC42, NCBP2AS2, RRP36, SLC12A9, SCGN, TERF2, LGR4, CNIH1, CROT, TLE6, ATP13A3, HDGF, CSKMT, SAE1, INHBE, C18orf21, IRF9, RPS6, TMEM231, NEK3, DSCAML1, INO80E, DRG2,
PRELID2, PON3, NSDHL, LSM2, RPL24, RABGGTB, EIF2AK4, ENDOU, LASP1, CFAP418, RNF145, NADK2, GOLT1A, S100A4, BORCS7-ASMT, NFKBID, PFDN5, RHOG, MAPK14, SERTAD2, TXNDC16, MXD1, ARMH3, VCAM1, QKI,
MRPL18, CES3, ROM1, ERGIC2, RARA, HIKESHI, BST1, IDUA, NOL4L, EIF3F, KMT2E, MAGOH, UTP4, OLFML3, PCDH9, JKAMP, ZNF491, WDFY1, NDUFB1, PNKP, LOC645967, CUEDC2, PSMB4, CD274, SETD9,
RBM23, PGD, PSMD11, UBE2D2, DAGLB, MTARC1, KGD4, PDS5A, EOGT, GATAD1, RPL35A, NAA80, GSTCD, ANO10, ISLR2, AIFM2, ADSL, TOR1AIP1, STAP2, CMTM3, ADGRB3, CEMP1, TMEM229B, HNRNPUL2, FBXO34,
EGLN2, MASP1, ASAP1, ARHGAP25, BET1, KEAP1, ZNF75D, S100PBP, INHA, CHEK1, ATG16L1, RTBDN, UGT2B4, HIRIP3, NEDD4, GJC1, WDR12, ZNF212, B3GAT3, HSPA8, RFX2, RAB11A, FNDC3A, PREX1, FGF17,
INO80C, SEC31A, TUBB6, LRRC7, DUSP10, KRTCAP2, MAP1LC3B, THADA, HEG1, MRPL30, ZNF628, CENPL, PIGL, FILIP1L, KANSL3, PGP, SNORC, BBS5, CRLS1, ALG10, PGBD4, PHTF1, GTPBP2, SNRNP35, YAP1,
MRPS6, HMGXB3, RHOF, THAP6, TBC1D17, SAP30L, ZNF782, SCAP, NHLRC1, HSP90B1, SF3A3, NDRG1, DENND3, ZNF350, NAGPA, STK11, PRICKLE4, FLRT2, ABHD11, CCL15, CISD2, DSTYK, COMMD2, NMRK1, CHODL,
SNURF, DMTN, ASPH, TOB1, A2M, HMGB2, CCDC9, KANSL1, TMEM256-PLSCR3, TFIP11, GFM2, TMEM138, DCAF11, ACP2, LRP4, WBP1, NFE2L2, WDR24, BATF2, CHD6, DEPP1, TBC1D8, ATG4C, USP3, NSL1,
TLCD1, SOX6, ARMC5, ATN1, CUL7, NOL10, ESYT3, VRK3, PRR15L, LMLN, NGEF, CLPX, SLC35E3, GPATCH11, EXOC5, PMM2, SOCS6, TMSB10, TDP1, OCLN, PRADC1, CDIPT, GATC, MYO1A, HSD17B11,
SUPT4H1, TSSK3, IKBKG, NEK4, RAN, CD164, PHACTR4, PPP6R3, PLLP, C11orf98, MCL1, FOXA2, NANS, IFI16, ACOT1, ZNF292, MKS1, DHX58, PDP1, RAB7A, WWTR1, CCDC14, TPH2, ZKSCAN4, ST20,
TIMM29, ZNF703, ZSCAN30, FBXO6, PNPLA6, TNRC6B, RASGRP1, ZNF581, RBX1, HK1, PYCR1, CNN1, ALDH3A2, BMF, PTPRG, LETMD1, ANXA2R, SLC39A14, ANKRD46, LIMS1, SASS6, RAPH1, PGAP3, SCYL2, DPH7,
HIBADH, SPON2, SLC7A5, DPY19L1, ZFP30, SLC7A6, NDFIP1, PRMT5, PPP1R8, POLR1C, TMEM101, C1GALT1, RPP25L, SCARB2, POR, WDR27, MKRN1, CLASP1, ANKRD17, FERMT2, TOMM20, TNFAIP3, NTF3, AURKAIP1, LHFPL5,
CXorf58, ARSF, MGLL, FUBP3, A1CF, DPH1, APOL1, TP53RK, MED19, IDH3B, CFAP97, ALKBH3, KCNN2, LRMDA, RPS27, P3H3, SRSF1, AKAP3, TMEM230, MPND, LTAP1, APOA5, ISL2, IST1, RPL26,
MYLK, THOC1, PRDM11, TOR1A, CRYBG3, PHYHD1, ATP5F1E, ATF5, UGGT1, PDE6D, NUCLEOLIN, TRAPPC4, IFT74, SFPQ, INTS6, HAL, FGD4, ZBTB40, DLGAP4, SUDS3, CCDC120, GRAMD2B, BRIP1, FGFR4, RPS27A,
ZNF445, MDM2, FCSK, MRPL20, IGIP, COX20, FANCB, DNAJC25-GNG10, ACOT13, FAM133B, PSMC3IP, GUCD1, HGD, GATAD2A, ZFPL1, PXMP2, TBL1X, NCBP3, PDK2, DTNA, FUT5, SMG1, MIEF2, DCDC2, TBC1D10B,
ARPC3, C19orf38, POLR3G, CAPRIN1, MCRIP1, RXRB, H2BC4, PDPR, KAT8, KNL1, TOR1B, C6, SERPINA11, ZC2HC1A, SORT1, RPS6KA5, FMO5, GLE1, CENPE, MRPL39, PYROXD1, CARD10, VSNL1, SEPTIN9, KRR1,
MIOX, DHODH, MRPL34, TMEM177, NUTM1, CMTR2, GALM, FGFRL1, CPSF4, CAPNS1, TCERG1, ARPC5, TRIM52, AMZ2, RPE, DNAJC2, IFT88, LCA5L, GADD45B, USP9X, SNTG1, TMEM150A, SKIC8, NACA, TSPAN1,
DECR2, RBBP9, GMCL1, EPB41L5, RNF41, SRSF10, PSMC5, ZKSCAN3, VPS13C, LRRC41, EME2, GPAT3, DNAL1, ELOVL5, IPPK, ARHGEF9, TRIM25, NOC3L, VARS2, ABHD5, ELMOD3, HPCAL1, SPTB, BEND6, PRXL2B,
RBM15B, RPH3AL, CFL1, DENND4B, DEPDC5, SEMA3F, LPIN3, MSANTD3, RBM20, COG3, IFT38, EIF4E2, LTV1, METTL15, DHX38, TFPI, PPP1CC, CDK5, HEATR1, ELMOD1, SCAMP5, AHNAK, ZNF473, ZNF646, STON2,
PPM1H, MTG2, BTK, NOP10, USP7, TPM3, LMO3, BORCS8, SUPT6H, PSENEN, C9, CCDC66, TCEA2, AP3B2, OSGIN1, TCEANC, B3GALT2, ATPAF2, PAFAH2, TPI1, MRPL27, HNRNPDL, MRM1, SEC23IP, SAMD14,
RHBDL3, BLTP1, IPO7, ZC3H11A, CDKAL1, CFB, PFDN4, LEMD2, H2BC5, UPF1, ARHGEF12, UNC93A, FOXP1, SMOX, SDHAF3, SPATA20, SDK2, RACK1, ERCC1, PWWP2B, CCZ1, ZMYM5, KIF5B, WDR45B, MESD,
ZKSCAN8, COMMD5, WWC2, AQR, ZNF821, CDC37, CCDC88B, PPRC1, BMP5, DRAM2, RASGRF1, ZNF236, ZNF224, ZNF251, APOLD1, ARID4B, CDK5RAP3, FAM220A, GTF3C2, ALMS1, GABARAPL1, ZNF34, PUM1, ANKRD24, KLHL7,
IL12A, CFAP206, MAP3K11, NCDN, ZNF668, GPR158, TMEM8B, TMEM126A, HINT1, HEMK2, WDR74, ODAM, CHPF, USP40, MRPS34, APOA2, FBXO4, EPG5, GLIS2, NGRN, FAABTP, INKA2, ADGRL2, SRBD1

Transcription factor: ZNF652 (zinc finger protein 652)
